Organism: Homo sapiens
Source: miEAA, GO Annotations indirect mature

microRNAs (85):
hsa-let-7a-5p, hsa-let-7b-5p, hsa-let-7c-5p, hsa-let-7d-5p, hsa-let-7e-5p, hsa-let-7f-5p, hsa-let-7g-5p, hsa-let-7i-5p, hsa-miR-103a-3p, hsa-miR-124-3p, hsa-miR-1249-5p, hsa-miR-129-5p, hsa-miR-1321, hsa-miR-149-3p, hsa-miR-151a-5p, hsa-miR-151b, hsa-miR-16-5p, hsa-miR-1827, hsa-miR-30c-1-3p, hsa-miR-30c-2-3p, hsa-miR-3122, hsa-miR-3184-5p, hsa-miR-335-5p, hsa-miR-3622a-3p, hsa-miR-3622b-3p,
hsa-miR-375-3p, hsa-miR-377-5p, hsa-miR-3913-5p, hsa-miR-3927-3p, hsa-miR-3929, hsa-miR-423-5p, hsa-miR-4269, hsa-miR-4451, hsa-miR-4458, hsa-miR-4468, hsa-miR-4478, hsa-miR-4500, hsa-miR-450a-1-3p, hsa-miR-4510, hsa-miR-4524a-3p, hsa-miR-455-3p, hsa-miR-4649-3p, hsa-miR-4710, hsa-miR-4728-5p, hsa-miR-4739, hsa-miR-4756-3p, hsa-miR-4756-5p, hsa-miR-4768-3p, hsa-miR-4779, hsa-miR-4797-5p,
hsa-miR-485-5p, hsa-miR-499a-3p, hsa-miR-499b-3p, hsa-miR-5007-5p, hsa-miR-539-5p, hsa-miR-548aa, hsa-miR-548ap-3p, hsa-miR-548t-3p, hsa-miR-5582-5p, hsa-miR-6077, hsa-miR-6086, hsa-miR-6127, hsa-miR-6129, hsa-miR-6130, hsa-miR-6133, hsa-miR-6499-3p, hsa-miR-6513-5p, hsa-miR-6516-5p, hsa-miR-665, hsa-miR-6715b-5p, hsa-miR-6765-3p, hsa-miR-6785-5p, hsa-miR-6788-5p, hsa-miR-6797-5p, hsa-miR-6799-5p,
hsa-miR-6831-5p, hsa-miR-6840-3p, hsa-miR-6883-5p, hsa-miR-6884-5p, hsa-miR-7-5p, hsa-miR-7106-5p, hsa-miR-7160-5p, hsa-miR-7855-5p, hsa-miR-887-5p, hsa-miR-98-5p

microRNA set: 9+2 motile cilium (GO:0097729)
